# Liver - Sinusoid Endothelial cells (cell type enriched in tissue)

Organism: Homo sapiens
Source: Human Protein Atlas

Genes (30):
- CCL14 (C-C motif chemokine ligand 14)
- ADGRA1 (adhesion G protein-coupled receptor A1)
- WNT2 (Wnt family member 2)
- ANKRD55 (ankyrin repeat domain 55)
- PVALB (parvalbumin)
- FCGR2B (Fc gamma receptor IIb)
- CD36 (CD36 molecule (CD36 blood group))
- AKAP19 (A-kinase anchoring protein 19)
- HECW2 (HECT, C2 and WW domain containing E3 ubiquitin protein ligase 2)
- CLEC1B (C-type lectin domain family 1 member B)
- FEZ1 (fasciculation and elongation protein zeta 1)
- SEMA6A (semaphorin 6A)
- PTPRT (protein tyrosine phosphatase receptor type T)
- FCN3 (ficolin 3)
- EHD3 (EH domain containing 3)
- KDR (kinase insert domain receptor)
- PITPNM3 (PITPNM family member 3)
- CAVIN2 (caveolae associated protein 2)
- STAB2 (stabilin 2)
- DNASE1L3 (deoxyribonuclease 1L3)
- ACKR5 (atypical chemokine receptor 5)
- RAMP3 (receptor activity modifying protein 3)
- TSPAN7 (tetraspanin 7)
- LTK (leukocyte receptor tyrosine kinase)
- CRHBP (corticotropin releasing hormone binding protein)
- MRO (maestro)
- AMHR2 (anti-Mullerian hormone receptor type 2)
- ACP5 (acid phosphatase 5, tartrate resistant)
- IL13RA2 (interleukin 13 receptor subunit alpha 2)
- NPY1R (neuropeptide Y receptor Y1)
